Organism: Mus musculus
Source: miEAA, miRTarBase mature

microRNAs (4):
- mmu-miR-1971
- mmu-miR-5125
- mmu-miR-1981-5p
- mmu-miR-3110-5p

microRNA set: 2210016F16Rik
